GO term: response to alkaloid
Species: Rattus norvegicus
Database: Gene Ontology annotations
Description: Any process that results in a change in state or activity of a cell or an organism (in terms of movement, secretion, enzyme production, gene expression, etc.) as a result of an alkaloid stimulus. Alkaloids are a large group of nitrogenous substances found in naturally in plants, many of which have extracts that are pharmacologically active.
Identifier: GO:0043279
Parent terms: is a response to nitrogen compound
Child terms with annotated genes: response to isoquinoline alkaloid (42); response to caffeine (33); response to cocaine (110); cellular response to alkaloid (57); response to staurosporine (6); response to camptothecin (6)
Aspect: biological process
Evidence codes: IDA direct assay; IEP expression pattern; IMP mutant phenotype; ISO sequence orthology

Genes annotated directly (27):
- Adora2a (adenosine A2a receptor): involved in, IMP PMID:16684876
- Bche (butyrylcholinesterase): involved in, IDA PMID:17159811
- Cpt1a (carnitine palmitoyltransferase 1A): involved in, IEP PMID:30868489
- Cyp11a1 (cytochrome P450, family 11, subfamily a, polypeptide 1): involved in, IEP PMID:18772241
- Dhx15 (DEAH-box helicase 15): involved in, IEP PMID:23275536
- H19 (H19 imprinted maternally expressed transcript): involved in, IEP PMID:30240970
- Hes1 (hes family bHLH transcription factor 1): involved in, IEP PMID:23545940
- Hif1a (hypoxia inducible factor 1 subunit alpha): involved in, IEP PMID:15067214
- Hsd3b1 (hydroxy-delta-5-steroid dehydrogenase, 3 beta- and steroid delta-isomerase 1): involved in, IEP PMID:18772241
- Igf1r (insulin-like growth factor 1 receptor): involved in, IEP PMID:30240970
- Ltbp2 (latent transforming growth factor beta binding protein 2): involved in, IEP PMID:30213070
- Mir145 (microRNA 145): involved in, IEP PMID:35369850
- Mir200a (microRNA 200a): involved in, IEP PMID:30240970
- Mir675 (microRNA 675): involved in, IEP PMID:30240970
- Myc (MYC proto-oncogene, bHLH transcription factor): acts upstream of or within, ISO
- Nqo1 (NAD(P)H quinone dehydrogenase 1): involved in, IEP PMID:31432116
- Pdcd4 (programmed cell death 4): involved in, IEP PMID:30240970
- Pdx1 (pancreatic and duodenal homeobox 1): involved in, IEP PMID:15448089
- Psmb9 (proteasome 20S subunit beta 9): involved in, IEP PMID:16988215
- Ptch1 (patched 1): involved in, IEP PMID:18772241
- Ptgis (prostaglandin I2 synthase): involved in, IEP PMID:18612919
- Setd2 (SET domain containing 2, histone lysine methyltransferase): involved in, IEP PMID:27846294
- Sox17 (SRY-box transcription factor 17): involved in, IEP PMID:36913491
- Srsf9 (serine and arginine rich splicing factor 9): involved in, IEP PMID:23275536
- Tmed10 (transmembrane p24 trafficking protein 10): involved in, IEP PMID:9288726
- Tnfrsf1a (TNF receptor superfamily member 1A): involved in, IEP PMID:20717874
- Uqcrc1 (ubiquinol-cytochrome c reductase core protein 1): involved in, IEP PMID:15732135

Further genes annotated to more specific terms (182):
Gstm7, Recql5, Kcnj6, Sdc2, Prl, Ago2, Cdk5, Htr1a, Bdnf, Gad2, Prkcg, Grin2a, Drd4, Plau, Smad3, Fmr1, Adgrl3, Cartpt, Sirt1, Entpd1, Aif1, Cpe, Slc1a2, Fyn, Pparg,
Mmp1, Adra1b, Ddc, Sirt2, Dnmt1, Eftud2, Ncam1, Oprl1, Icam1, Mbd1, Pitx3, Chek1, Drd3, Nefh, Myrf, Bax, Spidr, Chrnb2, Cacng4, Fosb, Grk5, Elavl4, Nos1, Prkaa1, Bid,
Igf1, Adra2a, Ppp2r2a, Fkbp5, Cacna1s, Gprin3, Crhr1, Hnmt, Ptk2, Grm2, Selenon, Acvr2a, Snca, Htr1b, Prkce, St8sia2, Tacr3, Oprm1, Arrb1, Bcl2, Hspd1, Tub, Arrb2, Dhodh, Mecp2,
Ccna2, Gria1, Casp7, Casp3, Rgs4, Hsp90aa1, Il6, Mapk1, Oxt, Ryr1, Slc1a1, Arc, Oxtr, Ppp5c, Trpv1, Homer1, Hdac2, Casp6, Adra1a, En1, Crh, Ptk2b, Slc6a1, Tp53, Grin1,
Bcl2l1, Pnoc, Prss1, Star, Hspa5, Abat, Slc18a2, Ppargc1a, Hdac5, Adcy8, Ccl5, Fancb, Slc6a4, Src, Sncg, Gabrb3, Gnal, Ube3a, Tiam1, Ppp1r1b, Htr2a, Trpa1, Grin2b, Srcin1, Crebbp,
Crhbp, Blm, Fadd, Creb1, Slc6a3, Drd5, Egr1, Drd1, Ehmt2, Rad51, Dnmt3b, Tmem38a, Abcb1a, Oprk1, Th, Htr3a, Nts, Slc8a1, Rela, Dpysl2, Gstm2, Slc34a1, Grm5, Npy1r, Tgm2,
Nsf, Cad, Acod1, Mdm2, Smpd1, Comt, Nedd8, Casq2, Cnr1, Fkbp1a, Irs1, Pgr, Ppp1r9b, Ppp1r15a, Mtor, Hdac1, Dnmt3a, Hsp90ab1, Gad1, Drd2, Sdk1, Homer2, Atg7, Slc1a3, Ryr2,
Parp1, Mapre3, Tmem38b, Prkaa2, mt-Nd6, Dnm2, RT1-Bb
